TP53TG3 (Homo sapiens): relations recorded in curated interaction databases

TP53TG3 interacts with ELAVL1 (BioGRID) [PMID 19322201]; LRRK2 (IntAct) [PMID 24947832].